endoplasmic reticulum stress-induced pre-emptive quality control
Rattus norvegicus, Gene Ontology annotations

The response to endoplasimic reticulum stress in which nascent proteins are degraded by attenuation of their translocation into the ER followed by rerouting to the cytosol without cleavage of the signal peptide, and subsequent degradation by the proteasome.

Identifier: GO:0061857
Synonyms: ER pQC; ER stress-indiced pre-emptive quality control
Parent terms: is a response to endoplasmic reticulum stress
Aspect: biological process
Evidence codes: IEA electronic annotation; ISO sequence orthology; ISS sequence or structural similarity

Genes annotated directly (2):
- Bag6 (BAG cochaperone 6): involved in, ISS; ISO
- Vcp (valosin-containing protein): involved in, ISS; IEA; ISO
